GO term: 3'-flap-structured DNA binding
Species: Macaca mulatta
Database: Gene Ontology annotations
Description: Binding to a 3'-flap structure in DNA. A DNA flap structure is one in which a single-stranded 3'-end of DNA or RNA protrudes from a double-stranded DNA molecule.
Identifier: GO:0070337
Parent terms: is a flap-structured DNA binding
Aspect: molecular function
Evidence codes: IEA electronic annotation

Genes annotated directly (1):
- WRN (WRN RecQ like helicase): enables, IEA
